# Lewy body dementia

Organism: Homo sapiens
Source: DISEASES (Jensen lab), knowledge channel; confidence from 1 to 5

A dementia that is characterized by the development of abnormal proteinaceous (alpha-synuclein) cytoplasmic inclusions, called Lewy bodies, throughout the brain that results in progressive decline in mental abilities that has material basis in accumulation of alpha-synuclein, SCNA, (protein). The causal mutation might be in SCNA or SCNB or some other gene(s) but the end result is always accumulation of SCNA in Lewy bodies.

Genes annotated directly (5):
- APOE (apolipoprotein E): confidence 5, MedlinePlus
- APP (amyloid beta precursor protein): confidence 4, AmyCo
- GBA1 (glucosylceramidase beta 1): confidence 5, MedlinePlus
- SNCA (synuclein alpha): confidence 4, AmyCo | confidence 5, MedlinePlus
- SNCB (synuclein beta): confidence 5, MedlinePlus

Identifier: DOID:12217
Synonyms: cortical Lewy body disease; dementia with Lewy bodies; diffuse Lewy body disease; DLB; Lewy body disease; Lewy body type senile dementia
Parent terms: is a Parkinsonism; is a dementia
